Set: actin nucleation (GO:0045010)
Species: Danio rerio
Database: FishEnrichr library GO Biological Process 2018
Set type: genes annotated to a Gene Ontology biological process

Genes (11):
- jmy (junction mediating and regulatory protein, p53 cofactor)
- arpc2 (actin related protein 2/3 complex, subunit 2)
- arpc1a (actin related protein 2/3 complex, subunit 1A)
- arpc3 (actin related protein 2/3 complex, subunit 3)
- arpc5lb (actin related protein 2/3 complex subunit 5 like b)
- washc1 (WASH complex subunit 1)
- arpc5la (actin related protein 2/3 complex subunit 5 like a)
- zgc:86896 (zgc:86896)
- arpc1b (actin related protein 2/3 complex, subunit 1B)
- arpc5a (actin related protein 2/3 complex, subunit 5A)
- arpc5b (actin related protein 2/3 complex, subunit 5B)
